Relations of Saccharomyces cerevisiae ROD1 in curated interaction databases, through Pathway Commons

ROD1 interacts with ART5 (IntAct) [PMID 17559233]; ATG13 (IntAct) [PMID 17559233]; CCR4 (BioGRID) [PMID 29158339]; CDC25 (IntAct) [PMID 17559233]; CDH1 (IntAct) [PMID 17559233]; CIR1 (IntAct/BioGRID) [PMID 16554755]; CNA1 (BioGRID) [PMID 24820415]; HLR1 (IntAct) [PMID 17559233]; LRE1 (IntAct) [PMID 17559233]; LSP1 (IntAct) [PMID 17559233]; MAF1 (IntAct) [PMID 17559233]; MCM10 (IntAct) [PMID 17559233]; MHP1 (IntAct) [PMID 17559233]; MKS1 (IntAct) [PMID 17559233]; NPR1 (IntAct) [PMID 17559233]; PEF1 (IntAct) [PMID 17559233]; PTK1 (IntAct) [PMID 17559233]; PTK2 (IntAct) [PMID 17559233]; RAI1 (IntAct) [PMID 17559233]; RBL2 (IntAct) [PMID 17559233]; RCN2 (IntAct) [PMID 17559233]; RPS3 (IntAct) [PMID 17559233]; SAP1 (IntAct) [PMID 17559233]; SLX4 (IntAct) [PMID 17559233]; SND1 (IntAct) [PMID 17559233].
ROD1 interacts with SNT1 (IntAct) [PMID 17559233]; SSA1 (IntAct) [PMID 17559233, 19536198]; SSA2 (IntAct) [PMID 17559233, 19536198]; SYT1 (IntAct) [PMID 17559233]; UTP6 (IntAct) [PMID 17559233]; XBP1 (IntAct) [PMID 17559233].